E2F3 messenger RNA (E2F3 mRNA)
Therapeutic Target Database, literature-reported target

Gene: E2F3
Synonyms: Transcription factor E2F3 (mRNA); KIAA0075 (mRNA); E2F-3 (mRNA)
Class: mRNA target
Function: The DRTF1/E2F complex functions in the control of cell-cycle progression from G1 to S phase. E2F3 binds specifically to RB1 in a cell-cycle dependent manner. Inhibits adipogenesis, probably through the repression of CEBPA binding to its target gene promoters. Transcription activator that binds DNA cooperatively with DP proteins through the E2 recognition site, 5'-TTTC[CG]CGC-3' found in the promoter region of a number of genes whose products are involved in cell cycle regulation or in DNA replication.

Drugs by highest clinical status
Investigative: ISIS 114197; ISIS 114184; ISIS 114232; ISIS 114170
